Disease: spinocerebellar ataxia 28
Species: Caenorhabditis elegans
Database: Alliance of Genome Resources disease annotations
Description: An autosomal dominant cerebellar ataxia that is characterized by progressive ataxia, dysarthria, hyperreflexia, ophthalmoparesis, nystagmus and ptosis, and has material basis in mutation in the AFG3L2 gene.
Identifier: DOID:0050977
Synonyms: SCA28; spinocerebellar ataxia type 28
Parent terms: is a autosomal dominant cerebellar ataxia
Evidence codes: IEA electronic annotation

Associated genes (1):
- spg-7 (AFG3-like protein spg-7): implicated via orthology, IEA based on AFG3 (Sce), AFG3L2 (Hsa), Afg3l2 (Mmu), YTA12 (Sce)
